GO term: propionyl-CoA catabolic process
Species: Mus musculus
Database: Gene Ontology annotations
Description: The chemical reactions and pathways resulting in the breakdown of propionyl-CoA.
Identifier: GO:1902859
Synonyms: propionyl-CoA breakdown; propionyl-CoA catabolism; propionyl-CoA degradation
Parent terms: is a fatty-acyl-CoA catabolic process; is a propionyl-CoA metabolic process
Aspect: biological process
Evidence codes: IBA biological aspect of ancestor; IDA direct assay

Genes annotated directly (3):
- Nudt7 (nudix hydrolase 7): involved in, IDA PMID:18799520
- Nudt8 (nudix hydrolase 8): involved in, IDA PMID:31004344
- Mmut (methylmalonyl-Coenzyme A mutase): involved in, IBA
